liver morphogenesis
Mus musculus, miEAA, miRPathDB GO Biological process mature

microRNAs (12):
mmu-miR-135a-5p, mmu-miR-135b-5p, mmu-miR-23a-3p, mmu-miR-23b-3p, mmu-miR-34a-5p, mmu-miR-34c-5p, mmu-miR-449a-5p, mmu-miR-449b, mmu-miR-449c-5p, mmu-miR-511-5p, mmu-miR-532-5p, mmu-miR-582-5p
